GO term: abducens nerve development
Species: Danio rerio
Database: Gene Ontology annotations
Description: The process whose specific outcome is the progression of the abducens nerve over time, from its formation to the mature structure. The motor function of the abducens nerve is to contract the lateral rectus which results in abduction of the eye.
Identifier: GO:0021560
Synonyms: cranial nerve 6 development; cranial nerve VI development
Parent terms: is a cranial nerve development
Aspect: biological process
Evidence codes: IMP mutant phenotype

Genes annotated directly (1):
- gli1 (GLI family zinc finger 1): acts upstream of or within, IMP PMID:10331983
